CHEMBL23563
Homo sapiens, DSigDB

Evidence: Therapeutic Target Database

Inhibitor (5):
CHRM1, CHRM2, CHRM3, CHRM4, CHRM5
